Organism: Homo sapiens
Source: Human Phenotype Ontology gene annotations

Genes with this phenotype in their diseases (2):
- ABCC9 (ATP binding cassette subfamily C member 9): Cantú syndrome (ORPHA:1517, frequent); hypertrichotic osteochondrodysplasia Cantu type (OMIM:239850)
- KCNJ8 (potassium inwardly rectifying channel subfamily J member 8): Cantú syndrome (ORPHA:1517, frequent)

Phenotype: Cuboid-shaped vertebral bodies
Identifier: HP:0004634
Synonyms: Cuboid vertebral bodies
Parent terms: is a Abnormal vertebral body morphology
